Organism: Homo sapiens
Source: DSigDB
Evidence: approved drug, PubChem bioassay activity

Targets (5):
- CYP3A4 (cytochrome P450 family 3 subfamily A member 4)
- CYP1A2 (cytochrome P450 family 1 subfamily A member 2)
- CBX1 (chromobox 1): Potency 0.0067 uM
- CYP2D6 (cytochrome P450 family 2 subfamily D member 6 (gene/pseudogene))
- CYP2C9 (cytochrome P450 family 2 subfamily C member 9)

Compound: pyridostigmine
